Organism: Mus musculus
Source: Enrichr library MGI Mammalian Phenotype 2017
Set type: genes associated with a phenotype

Genes (15):
Srgn Selp Itgb7 Sele Cd44 Mitf Nfatc2ip Hdc Ndst2 Map3k14 Ccr1 Gab2 C3 Kitl Stat5a

Gene set: MP:0000336 decreased mast cell number
